ZNF518A (zinc finger protein 518A)
Homo sapiens, ChEA3 tissue library, retina

Content: genes co-expressed with the factor in samples of this tissue

Co-expressed genes (300):
RSBN1, ELF2, SP4, ZNF197, ZDHHC21, CASD1, ACVR2A, HFM1, RFX3, PCM1, MAP3K4, MATR3, AKT3, PTAR1, RSBN1L, TTLL7, TOP2B, AGO4, ZBTB44, PTPN4, P2RY1, RP11-213G2.3, C1QTNF3-AMACR, SENP6, MICU3,
RBM12B, CASP8AP2, N4BP2, ZNF644, TTC21B, REV1, PDIK1L, SPAST, REPS1, THAP9, ANKRD26, ZMYM2, STAG1, SSBP2, CNTRL, MFSD8, CENPC, ZNF678, CEP290, DPY19L2, CAND1, RNF144A, ZGRF1, TXNDC16, DOP1A,
STRBP, STXBP5L, ADGRB3, ICA1L, MAPK8, FAM184A, CREB1, TMEM170B, DDX6, ZBTB10, ATAD2B, PCMTD1, ETNK1, ZBED8, KLHL24, FZD3, TMEM161B, HEATR5B, USP47, PGAP1, ZNF354C, MIER3, ID4, PCF11, ZNF638,
OSGEPL1, ZNF10, ZNF214, MEIS1, HACE1, ANKRD46, ZNF250, TBL1XR1, CRB1, ZBTB41, PEX1, CCNT2, CRBN, TNPO1, THSD7A, PHIP, CARF, STOX2, ERCC6L2, TTC32, LCA5, PPM1A, TRDMT1, GKAP1, AC125232.1,
PURG, CLASP2, C2CD5, PPM1L, ZNF484, BIRC6, PPP1R9A, CDK13, RBBP4, PMS1, ARID4B, GRIA4, KIDINS220, EPC2, AASDH, PAN3, B3GALT2, WDFY3, DENND4C, COP1, USP1, DCLK1, CPSF6, SCAF8, ZNF502,
BTAF1, MAP4K3, ANGPTL1, MPHOSPH9, BBIP1, KDM3B, NBEA, GTF2IRD2B, ZBTB37, HCFC2, DCAF16, KIF27, CSRNP3, SECISBP2, KRIT1, CLHC1, BDP1, NUCKS1, USPL1, CHD7, CEP295, FSD1L, OLFM3, ZNF514, MAGI3,
LCOR, TADA1, ZNF292, SENP7, WDR35, CEP44, TRIM24, SMARCA5, ZFP62, VPS50, ZNF510, ZNF138, POU2F1, CNOT6L, MINDY3, NAB1, ZDHHC17, C9orf72, ZMYM4, AFTPH, KBTBD6, CEP350, RLF, KMT5B, UBR3,
TUT4, USP45, CEP70, PGGT1B, CEP97, TRIM33, ZNF660, PTPRG, ARMC2, ZNF25, ZNF608, IFT74, NEK4, KLHL28, SDHAP1, CREBZF, RP3-403A15.5, PIK3R4, ZNF84, SLC4A8, NAA16, PIK3CA, ALG10B, MARK1, CSPP1,
DCLK2, KDM5B, ZNF572, PRKRA, BLTP1, HDAC9, EPHA3, ZNF454, ARMC8, NXPH2, SLAIN1, ZNF662, NSD1, XRN1, RAB28, EPB41L5, ZNF141, RNGTT, TBCEL, LCORL, B3GALNT1, PTBP2, FRYL, ZNF654, EPM2AIP1,
ATM, ADGRL2, MON2, ZNF596, MEGF10, NSD3, SAMTOR, ALG10, ACVR2B, MSANTD4, UBR5, RUFY3, NR2C2, HNRNPU, OGA, CEP85L, ARHGEF26, CCDC191, ERC2, SF3B1, KIF1B, SP3, TBC1D12, EPM2A, KIAA1958,
ZNF594, DNM1L, IPMK, SEC22A, ATRNL1, JAKMIP2, GPM6A, RP4-777O23.3, BRAF, MARCHF1, RGS22, ZNF518B, MAGI1, ZFAND4, MBOAT2, TET1, NRCAM, RSF1, ZSCAN23, NHLRC3, ABHD17B, TMEM168, ATF2, KIF3A, ZMYM5,
ZNF148, EML5, ZBTB18, ADGRL3, NHLRC2, GDAP1, TSPYL5, TSLIG2, BHLHE22, PLCL2, RMND5A, CAMK4, GPBP1, PTPRO, CH17-64J14.4, KCNA3, VPS54, PPIEL, RPS6KC1, SRPK2, LZTFL1, ZSCAN12, AC026348.1, SWT1, FANCL
